Organism: Homo sapiens
Source: LncTarD

Positively regulated targets (4):
- ZEB2 (zinc finger E-box binding homeobox 2): Breast cancer, ceRNA(miR-141-4p), epithelial to mesenchymal transition(+); PMID 30352165
- N-cadherin: Breast cancer, epithelial to mesenchymal transition(+); PMID 30352165
- vimentin: Breast cancer, epithelial to mesenchymal transition(+); PMID 30352165
- ZEB1 (zinc finger E-box binding homeobox 1): Breast cancer, ceRNA(miR-141-3p), epithelial to mesenchymal transition(+); PMID 30352165

Negatively regulated targets (1):
- E-cadherin: Breast cancer, epithelial to mesenchymal transition(+); PMID 30352165

Regulator (lncRNA or gene): lnc-ATB
